# Presynaptic Congenital Myasthenic Syndrome 7B, Autosomal Recessive

Organism: Homo sapiens
Source: Rat Genome Database disease ontology annotations
Evidence codes: IAGP association of genotype and phenotype

This disease is characterized by severe generalized muscle weakness apparent from birth. Affected infants have generalized hypotonia with poor cry and feeding, head lag, and facial muscle weakness with ptosis.

Genes annotated directly (1):
- SYT2 (synaptotagmin 2): IAGP from ClinVar; IAGP from OMIM; IAGP from ClinVar PMID:25741868; 1 more

Identifier: DOID:9001976
Synonyms: CMS7B
Parent terms: is a congenital myasthenic syndrome
